Organism: Homo sapiens
Source: Harmonizome dataset Pathway Commons Protein-Protein Interactions
Set type: interacting protein
Association: protein-protein associations from low-throughput or high-throughput protein-protein interaction data
Measurement: association by data aggregation

Genes (1679):
ATP5MF, H4C6, PALS1, ARF4, GNB4, CHERP, EIF2D, MAP3K8, BEGAIN, ACTL6B, ACSL3, DHX8, EEFSEC, DCTN6, SUMO1, AURKB, GEMIN5, SNRPD1, RABAC1, FMR1, POLR2H, POLR2B, CSK, DCTPP1, CTNND1,
CSNK1A1, CSNK1G2, NFS1, FUBP1, TPX2, CDC6, POLR2I, TRMT1L, RBM15, DHX15, ARAP1, ANAPC7, HAUS4, YWHAE, APBA2, CDK2AP1, TUBB, SF3A3, YWHAB, AIMP2, PPP2R1B, PPP1CA, PURA, EIF4B, RPL18,
AFG2B, NBN, DNM1L, SNRNP200, NFKB2, IFI16, CHEK2, ZNF281, GNB3, USP10, VRK3, UTP3, ATP5F1A, TUBB1, TSLIG2, C9orf72, PTK2B, HNRNPAB, ELAVL1, ANAPC5, PSMD5, PNN, GNL2, H1-2, ADD1,
KIF4A, UBXN1, ATP5PD, MBD3, NLK, EPB41L2, SRP54, PPT1, NUP133, OSBPL6, HSPA12A, CWC15, TUBG1, HIC2, METTL1, NUDT21, LRP5L, PRRC1, RFC1, WDR5, TIMM23, DDX52, UPF1, DOCK5, HSPA8,
SUPT5H, RPL10, TRMT6, HNRNPL, GRWD1, U2AF2, UGGT2, MAPKAPK2, FANCD2, PAK3, MRPL9, TARDBP, DECR1, SGPL1, RPS6KA6, PSMC4, RPS25, OXSR1, ANXA2, EHHADH, SSBP3, HSBP1, ATAD3A, BIRC6, SMC4,
RPL5, RPS14, HSPA4, TUBGCP3, RPS17, BZW1, PLEKHA7, IDH3G, CDC20, VARS2, LMO4, KIFBP, TTC27, PSMA5, PSMB1, MOB1A, C1QBP, SMARCA5, PKN2, LRPPRC, CDKN2AIP, ATP5F1D, IPO5, MAP2K2, CPSF7,
RB1CC1, MRPS9, SUB1, EIF3K, EIF3L, GMPS, PSMA3, RPL15, SEH1L, MTOR, PSMB4, CDK1, SRPRB, H1-0, HNRNPR, HSPA9, TMOD3, SPAG5, LDHA, HARS1, ATP5F1C, ELF2, RNH1, FERMT1, ALYREF,
AKAP1, LRRK2, CCT8, PUM2, EIF3D, KRT84, RNF130, KRT3, SNRPD3, LARP4, STAG1, NDUFA8, SRP68, HUWE1, ANKRD52, HSP90AB1, MYT1, MORF4L2, HNF4A, NCOR1, TOX4, SLC3A2, TRIP13, HNRNPA0, PSMC3,
SART1, CCT3, SNAPC4, RANGAP1, NUF2, DHRS2, DHCR24, RPS4X, HAUS5, ANAPC10, EBNA1BP2, YWHAH, RPL23A, FYN, DDX42, DDB1, H1-5, PTCD3, NOLC1, MRPS12, ACOT8, AFG2A, CLPB, RGPD4, BRCA1,
THUMPD1, CSTF3, CLPX, MAX, PFDN5, GNL3, CSE1L, RBM10, NEDD4, NSUN5, RPL36, ZC3HC1, TEX14, RPL27, SRSF4, DDX27, RPS10, GTPBP1, PRPF31, EIF3I, RPS13, EIF2S3, POLR2C, GLRX3, ATM,
PRKCI, POLDIP3, SUGT1, POLE, EPRS1, RANBP2, TANC2, RMI1, IRS1, EPHB1, TIA1, ABT1, KLHL22, CSDE1, CSNK2A2, UBE2N, LMNA, SSB, MAP3K2, TTC1, ARHGEF2, ANKRD44, MTDH, IKBKG, FZR1,
METTL13, MRPS23, SPATS2L, ERCC6L, ADD3, PRPF6, NUSAP1, SIMC1, PPP5C, CDC73, IMP3, NXF1, EXOC4, GTF3C3, ACLY, DHX16, HADHB, TUFM, FOXM1, INTS8, VPS33A, HNRNPU, ACACA, NAP1L1, TERF2IP,
PRRC2C, UCHL5, UQCRC2, CPT1A, RPS6KA4, CIC, PELO, H1-4, RPS11, NELFA, PRP4K, RPS24, RNF126, RPN1, UBE2M, DDX3X, CCDC86, YLPM1, PSMD4, LYAR, MORF4L1, GNAO1, ANAPC2, APBB1IP, KHDRBS1,
STAG2, LYZ, HEXIM1, LSM7, ABCB7, INTS3, EIF4A2, TP53BP1, DRG1, RAB8A, FBXO6, FER, STK4, SARS2, MPDZ, RTRAF, AUH, CCNB2, TUBA1C, RTCA, ESPL1, SYNE1, PIK3R4, CWF19L1, NELFCD,
SPTBN1, RAD21, POLR3D, ORC3, HELLS, KHSRP, STK3, XRN2, SRSF3, SREK1, TPR, ABRAXAS2, SMARCAL1, NOC2L, PTRH2, MAPK1, SSR4, POLR1G, WDR6, EP400, DDX47, CHFR, BUD23, ATP5MK, KRABD3,
RBM26, COPS3, HMGB2, PBDC1, RPL26, ZRANB2, LAD1, ZNF71, ANXA7, EPS8L2, AP3B1, SPTAN1, ERCC1, RBBP7, SRSF5, EPHA7, CSNK1G3, TRIM29, UBE2C, ARCN1, BCAS2, PLRG1, LATS1, TOP2A, OBSL1,
LARS1, CNOT12, FYTTD1, HIRA, HAUS8, MLH1, NCOR2, PARK7, CTTN, KCTD12, PTBP1, TNK1, PINX1, NUDC, NUP155, HNRNPA2B1, HDAC1, BCLAF1, PSMD3, ALDH3A2, RPS4Y2, SPEN, CAVIN1, NACC1, NPLOC4,
EHMT1, THOC2, MRPS15, HARS2, SMARCD1, AKAP8L, GCDH, PARP1, RPS23, GPT2, DDX6, HNRNPDL, CDK11B, PUM3, PSTPIP2, RBM39, SF3B3, CDC5L, HDLBP, SRSF2, HIP1R, HAUS6, MED12, MRPL48, RMI2,
GAPDH, SMCR8, ANLN, TP53BP2, ATP5PO, PTHLH, TFPI, LAS1L, TOPBP1, ARFIP1, TIPRL, PCNT, CHCHD1, RPL26L1, CUL2, ATP5PB, ATP2A2, KIF2A, SRC, ACTB, HMGB1, IQGAP3, KIF27, TAOK1, PSMA4,
SMARCC1, HCK, WDR77, ERI1, EFTUD2, DDX50, DYNC1LI2, NUP188, CKAP5, SQSTM1, MYO9B, TERF2, BRD7, WDR26, EPHB2, NOP53, SYMPK, SETX, HSPA6, RPL27A, CEP55, GNAI1, SHC1, NUAK1, INTS12,
SRSF11, ZNF121, CRELD2, POLR2A, SHROOM3, STRAP, BID, LENG9, RPS27, EWSR1, GTF3C1, DCTN2, BYSL, SF3A2, SRP14, LIG3, DDX46, RFX5, EIF3E, NIBAN2, EIF4ENIF1, INSR, IPO4, ASPM, STAT3,
DTYMK, UTP14A, ULK1, G3BP1, GPS2, FLNA, TUBA3C, PDS5B, CDC16, SDAD1, LUC7L2, LYN, KARS1, NOP14, CHD8, HNRNPA3, TNPO1, EXOC5, PTK2, MAGED1, ACADM, FBL, ALDH1B1, CHD7, PTGES2,
DOCK1, MYO15B, RAN, NR2F2, BRD8, GOLGB1, PCBP2, NIPSNAP1, HNRNPM, RPL7A, PIN1, ERAL1, HSDL2, UBE2E1, MYO1C, IRAK1, PPP6R2, NARS2, ABCF1, EGFR, CHLSN, KANSL1, AIFM1, LSM14B, SRP9,
TRUB1, CSNK1E, SHOC2, IARS1, LRWD1, PFDN6, DDX28, MRPS18B, RPL19, GULP1, RBM4, RBX1, NR2C2, CCNT1, ARGLU1, POLR1C, EHD4, VARS1, HPSE, CSN2, VCP, SMCHD1, RGPD6, CIRBP, UFL1,
CDC26, AHNAK, PIK3C2A, SLTM, PLCD3, MRPL15, SUPT16H, NCAPD3, ACOT9, USP48, GTPBP4, FBXW7, MRPL12, EIF4H, TBL1XR1, GNAL, CDC37, MAP3K11, OPTN, USO1, RFX1, MAGED2, PRMT1, NOC4L, NOC3L,
PSMD6, ACTL6A, GATAD2A, ANAPC4, CPSF6, GNAI2, BABAM1, CEP97, SEPTIN9, TRIP12, RASGRF1, IDH3B, HNRNPF, COBLL1, U2SURP, DDX54, ENAH, EIF4A1, PSMC1, GTPBP10, NAA38, NF1, PDCD6IP, RFC2, DIS3,
HSD17B4, IGF2BP2, MAGEE2, GLDC, UBN1, ACTR2, RALY, CLINT1, H3-3A, LONP1, SFXN4, PLK2, HAUS7, EEF1E1, GABARAP, BMS1, PPP1R12A, TJP2, TRMT112, PSMB7, ZC3H15, CAMKK2, CCT5, MPP2, HMGB3,
FAM120A, IPO13, RPL7, FGR, RPL17, CCAR1, CDK5, EXOC7, RAI14, RNGTT, PTPN14, DDOST, MAPK3, PDF, YY1, RPL36A, SLC25A12, MARK2, PCF11, ATXN2L, SUPV3L1, ODF2, SEC23A, NONO, SOX15,
THAP1, TMEM214, SQOR, CDK2, RECQL5, EME1, ATAD3B, TP63, APEX1, GAR1, PSMA7, YTHDC2, SLX4, EP300, PSMA2, CCT7, RBM14, SENP3, MCM2, HSPD1, PSMD7, RAD50, ACIN1, RBM19, ADNP,
GRB7, MRPS22, MELK, DARS1, SLC25A13, ZC3H11A, MARCKS, TUBGCP4, KIF24, SLC25A3, UHRF1, MAPK6, DEPDC7, SFPQ, COPB2, MYO9A, RCC1, ANAPC11, NINL, LSM14A, ZBTB7C, MIMS1, RBM27, QARS, MAP2K7,
MAPK14, PRC1, ROCK2, RPLP2, SLIRP, HAUS1, ATG4B, THAP12, RACGAP1, SHMT2, P4HA1, MARCKSL1, ATP1A1, RBM12, DDX23, DNAJA2, DDX41, DMAP1, LRRC59, HNRNPH1, HNRNPA1, KIF21A, BLM, LDHB, CACYBP,
FADD, VPS4B, PSME3, TCP1, LAMA5, DCAF10, ZNF787, DIAPH1, PFDN2, SNCA, HNRNPD, CAMK2A, CDC27, FEN1, PTPN1, MRPS27, MACF1, TAF15, CHD4, MVP, XPO5, EPHB3, EPB41L1, SFI1, SNX12,
ZNF326, SLK, MAD1L1, CTCF, PFKP, IQGAP2, MAP4K2, USP24, ATIC, XRCC5, PRPF40A, MAGT1, SRRT, HDAC2, BRD2, DDX19A, FANCI, BSG, YBX1, PAK1, HKDC1, PLEC, EXOC2, SLC25A11, PPP6R1,
DYNC1H1, POP1, PARP4, NELFB, MRPS35, C19orf53, TAF5L, EXOSC4, ILF3, TRA2B, EEF1D, UBE2Q1, EIF5B, MRPL18, MAP7, EIF3A, FAF1, FXR1, CAND1, TLN2, RNF32-DT, NCAPD2, IGF2BP1, ATG13, HTATSF1,
IK, TYK2, RECQL, PNO1, EIF2B4, H2BC13, NCAPG, GANAB, CAMK2D, PARVB, BCL2L1, AURKA, FUS, SGK1, DCTN1, GATAD2B, DPF2, SRP19, TRIOBP, MTFMT, AP1B1, RPS15, CSNK2B, LRRC1, DDX20,
YBX3, LUC7L, PRDX5, BRCA2, STXBP4, PSMC2, LDLRAP1, SLX4IP, PGD, DNAJA1, CDH1, EIF3B, TUBB4B, PNPLA6, TRMT2A, MDM2, TUBB3, TNFSF11, SMARCB1, FBXO5, TRMT61A, PCBP1, DPCD, SMURF2, DDX56,
NOB1, AIMP1, YEATS4, EIF3G, HSPA1B, USP20, PRKAB2, ABL2, DBR1, PYCR3, VIM, CENPQ, TEX10, SND1, AIP, HP1BP3, CLIP1, BORA, NEK9, INTS6, HACD3, GLB1, POGZ, STK10, THRAP3,
DCAF1, RANBP9, RCOR1, INTS1, HAUS3, AKAP8, PBXIP1, HEXIM2, H1-3, SNRPC, ZC3H4, TRAP1, KTI12, BCL7C, MARS1, PRPF19, RING1, HIGD1A, SRPX, PNMA2, PABPC1, TBK1, OFD1, MGME1, SMARCE1,
TOP3A, MTA2, EIF3H, ECI2, SLX1B, HSP90B1, RPL4, ATP6AP2, UMPS, GTF2I, CCN1, SMARCC2, PUS1, EIF4G1, GTSE1, SARS1, ZCCHC8, MYO1A, FIP1L1, XPO6, GEMIN6, PDLIM7, POP5, UIMC1, PELP1,
ASPH, RNF17, MCM5, TRRAP, STK16, BTN1A1, CDK3, MYH11, WASHC3, LMO7, PIP4K2A, ELP1, TMEM109, RNMT, PUS7, DPY30, SMU1, SMC2, CAPRIN1, NCAPH, EML4, A1CF, TFAM, RPS8, MCM7,
RPL3, DYNC1LI1, DNHD1, RPS26, BICD1, ESF1, GSDME, XPOT, CSTF1, RGPD8, BRD4, HS2ST1, ATRX, NEURL4, AASS, SNCB, TSC1, LSM3, PSMC6, CAMK2B, CNOT10, GTF3C4, PWP1, CDK7, NCAPH2,
SNRNP70, MRPL53, RPL35, PLOD1, SERBP1, HAUS2, BIRC5, U2AF1, CALML5, MICU2, POP4, FBXL5, RPL31, PPP6C, UBA52, G3BP2, HNRNPUL2, TANK, RAF1, IGF2BP3, NUP214, PHC2, TWNK, PPP1R10, DIMT1,
C6orf136, NEDD1, ANAPC1, RPP38, PKMYT1, NDUFS3, CHD3, CNOT1, HNRNPC, RXRB, RPS18, GUF1, NSUN2, MTA3, CAMK2G, SRRM2, SLC27A2, MED16, VPS51, CKAP4, PSME4, RPL8, DOCK2, PLEKHG6, CSTF2,
SGO1, ESYT2, RAVER1, FASTKD2, RPS4Y1, POLRMT, GET4, RPS6KA1, POLR3C, GTF3C5, RPL21, PRKAG1, RBM7, PRRC2A, BICD2, AASDHPPT, CLP1, CSNK1D, DNM2, TSLIG3B, MAP2K3, SRP72, CCT4, DAZAP1, PSMD11,
SCAF8, NOM1, EXOSC5, KPNA4, RPP30, ABRAXAS1, WRNIP1, ATG3, ITPK1, EPHA2, EVI5, MRPS34, MATR3, MDN1, RBM17, H1-10, FAM199X, GNAS, PTBP3, PABPN1, MAP4K4, PSMB3, CSN1S1, CDC25C, BUB3,
ANXA1, ULK2, IRS4, ESYT1, SMN2, SF3B5, DNAJA3, GID8, CPSF1, EPHB4, SF3B4, DOCK8, PEG3, TUBA3E, ITSN1, DNAJC9, ARFGEF2, CPSF3, NDUFA5, PPID, TMPO, AP2A1, MTREX, EIF4A3, RPL24,
RPL13, RPS7, MAP9, COPA, MRPS14, PHGDH, PRKAB1, S100A8, CNP, EIF3C, NOP56, TMF1, SSUH2, MAPK15, SNW1, RPL6, API5, EIF6, PRKAG2, THBS1, LPL, MRPL40, LSM1, MPHOSPH10, MAPKAP1,
RFC4, MYBBP1A, SYTL4, EIF4E, PARVA, SNRPB2, RPLP0, TSN, AP3M1, WDR41, FAR1, MLKL, CCT6A, SNRPA1, WEE1, SRSF7, DDX18, BUB1B, EXOSC10, POLR3A, PARD3, HERC2, GCN1, RCN1, SMC1A,
EXOC3, PAK2, BZW2, RFC5, SLC25A1, MSH3, TRIM33, PGAM5, GTF2E2, RTCB, H1-1, NMT1, ZCCHC3, POLD1, ARRB1, TRIM25, KIF23, WDCP, TRIM21, FARP1, KNL1, PKP3, SNUPN, FBXW8, TNFAIP2,
CLSPN, AJUBA, CELF1, BABAM2, CTNNA1, SKP1, SCAF4, UBE2D1, LONP2, PSMA1, EEF1B2, OAT, WDR18, ZNF770, DDRGK1, TACC2, CDK9, MOGS, IPO9, ETF1, MRPS26, PSMC5, COPS6, PES1, MYH9,
SRSF1, PAGR1, MMS19, SF3A1, TSG101, TRIM28, RUNDC3B, RPS12, ARID1A, ASF1A, DNAH1, TP53, YTHDF2, RPS6KB2, RPS19, NRDC, SNRNP40, N4BP3, YWHAQ, HSPB1, LSM6, NMD3, RUVBL2, IGF1R, SEC24C,
ORC2, EPB41L3, WAPL, GPKOW, SAV1, SEC61A1, INTS11, HSP90AA1, ABL1, SRSF9, RARS1, EPHA5, DIAPH3, SH3GLB2, HASPIN, MRPS17, PSMD2, EIF3M, EPPK1, TUBGCP2, ANKRD28, VAPB, RPL23, PAXIP1, PSPC1,
VASP, PSMB6, EEF1A1, BAG6, UBR2, CPSF2, RPS3A, STAB1, DDX3Y, PPP1CB, INCENP, PSMA6, CDCA5, NFATC2IP, EIF2S2, ABCF3, SNX2, TPM1, TSR1, SPOUT1, ERCC3, NFIC, TAF9, MAP4, NEDD9,
CSNK1G1, IQGAP1, LIMS1, CALM1, WDR33, WIZ, NIPBL, MICU1, DDX5, TIMM17B, DIXDC1, NUP37, CTBP1, LRRC40, DDX17, TIAL1, USP37, CEPT1, KIF11, RNF2, TPT1, DKC1, SH3GL1, NUP153, MED12L,
CNOT3, TLN1, COPB1, PHKG2, RPS6KA3, ETV6, CPNE3, CREB1, VPS4A, PRKDC, EMG1, ETFA, MRE11, HBS1L, INTS13, NUP107, NUP93, MAP2K1, COPG2, SRPRA, RIF1, CCT2, MRPS31, KRT4, ANXA11,
SMARCA2, GORASP1, MRPS28, PICALM, CAPZA1, RAE1, NOP9, XRN1, IMPDH2, CAVIN3, TBL2, DHX38, CSNK1A1L, FABP3, CUL1, PRKAA1, RPS9, ERCC4, PECR, RBM3, BRIX1, NME2, NSF, PBRM1, XRCC6,
ARF5, MYC, UNC45A, KPNB1, BCR, SSBP1, PDHA1, GTF3C2, RPL32, RBBP4, CARD10, ARL1, SNRPA, POLR3E, DDX39B, KLHL21, HNRNPH3, RPS29, RUVBL1, PEG10, SEC31B, HSPA5, NDC80, LRRFIP2, DIDO1,
RAD23B, RASSF2, P4HB, OLA1, FECH, FN1, MSH2, LUC7L3, NARS1, GPATCH4, KMT2D, PPP2R2D, DPM1, KPNA1, ASCC3, MRPS2, NRG1, PHF5A, PRCC, RXRA, EHD1, HSF1, MYO5C, MRM1, PPFIA1,
RPS15A, TEC, TFB2M, ATAD1, SNRPD2, NDUFS2, TTK, KLHL9, PSMB5, CAPG, DDX39A, RPL22, SRI, SRSF6, GEMIN4, ILF2, RASSF4, NDUFS1, UCHL3, RPN2, TJP1, SLIT2, NOP16, VRK1, PRPF3,
CPSF4, PITPNM1, TP73, HNRNPK, ASS1, CDK12, NR2F6, GNA14, ZC3HAV1, RPL12, HADHA, LARP1, ACTR1A, PRKAA2, DNAJB6, FES, ILK, SPC24, SEPTIN7, CCDC124, CDK11A, KPNA2, VAPA, PRKCG, RAD18,
ME2, SF3B2, PPM1D, PSMD1, TARS2, TSLIG3A, PSMD12, APP, PLOD3, DVL2, NME1, POLR2E, EIF4G2, ARHGEF1, SUN2, SCRIB, UBC, MAP2K4, NUFIP2, ECT2, SMARCAD1, ZFR, RPS28, VPS36, MUS81,
PPP2R1A, RPS3, THOC1, NUP50, MSH6, PTBP2, BAG5, TAF12, STK24, MRPS16, FGFBP1, IKBKB, XPO1, SPAG9, DAP3, SNU13, MRPL41, SUCLG1, SIN3A, FHOD1, COPS5, LSM2, DNAJB9, HNRNPLL, TWF1,
UBE3C, USP7, RPS6, NPM1, DDX21, PRPF8, MAP7D1, GNAI3, PUM1, KDM1A, RAD51, TERF1, SEC23B, ATR, TUBA4A, RPL38, DNAAF10, PSMD13, BRCC3, POLR1A, RPLP1, CHTF18, EEF1G, CHEK1, BUB1,
KNSTRN, NUCLEOLIN, TSC2, EIF3F, TP53I3, TOPORS, CDC42, ZNF638, EDC4, CLASP1, SMC3, SF3B1, TSPYL1, MED4, TOP1, IPO7, CENPE, FUBP3, ALDH18A1, HACL2, RFC3, RAD17, RRS1, BTAF1, COPG1,
PUF60, UBL4A, ULK3, RSL1D1, NT5C2, GTF2B, DUS3L, DDX19B, GTF2E1, DNAJC13, SCYL2, GNB2, PFKM, CTNNB1, UPF2, MCM3, PAK4, HLTF, BAZ1A, VPS33B, TNKS, DDX1, RPS2, RIOK1, NOA1,
FASN, ATXN10, SRRM1, RBMX, NAT10, RBM42, VMA22, KIF20A, ZFP91, EXOSC6, TECR, PPP1R12B, CYLD, SYNCRIP, IDH3A, USP39, RBM45, YES1, DDX55, UTP23, SLC1A3, GSPT1, FKBP10, NCAPG2, SPTLC1,
MRPS7, KIF2C, CHD1L, UBAP2L, RPSA, DHX9, UBE2S, UBA5, PRPF4, EIF2S1, HSPH1, DSP, AQR, TUBA1A, RBBP5, PCM1, EXOC1, CCNB1, BLK, RRP12, KAT7, CDC23, NELFE, RELA, PSMB2,
LRRC47, AGBL1, SNRPE, PDS5A

Gene set: PLK1
polo-like kinase 1.  (NCBI Entrez Gene Database, 5347)
Link: http://www.ncbi.nlm.nih.gov/gene/5347
